Organism: Sus scrofa
Source: Gene Ontology annotations
Aspect: biological process
Evidence codes: IEA electronic annotation

Genes annotated directly (1):
- GPIHBP1 (glycosylphosphatidylinositol anchored high density lipoprotein binding protein 1): involved in, IEA

Further genes annotated to more specific terms (2):
- SLIT2 (slit guidance ligand 2)
- SOX9 (SRY-box transcription factor 9)

GO term: response to heparin
Any process that results in a change in state or activity of a cell or an organism (in terms of movement, secretion, enzyme production, gene expression, etc.) as a result of a heparin stimulus.
Identifier: GO:0071503
Parent terms: is a response to nitrogen compound; is a response to oxygen-containing compound
Child terms with annotated genes: cellular response to heparin (2)
